Set: LINC02576
Species: Homo sapiens
Database: Enrichr library lncHUB lncRNA Co-Expression
Set type: genes whose expression correlates most with the named gene across public RNA-seq samples
Resource: https://amp.pharm.mssm.edu/lnchub/

Genes (100):
ICAM3, HCLS1, P2RY10, POU2AF1, TLR9, CCDC195, CD27, NCKAP1L, RNGTT, CYTIP, GCSAM, CNR2, MS4A1, MAP4K1, ZC3H12D, HMHB1, INPP5D, IKZF1, SASH3, FCRL1, MEF2B, CD22, LAX1, TNFRSF13C, FERMT3,
SP140, LAT2, CD79A, EAF2, PTPRC, PTPRCAP, FCRL5, WDFY4, CD83, RHOH, SAMSN1, CORO1A, CD79B, GRAP, FCER2, CD48, PLA2G2D, DOK3, JAK3, WAS, TAGAP, VPREB3, CD80, ZNF831, NCF1,
IL21, SLAMF6, SPATC1, VAV1, BTK, MOB3C, GRAPL, LPXN, ARHGAP30, IL16, FCRL3, LIMD2, IL40, ARHGAP25, CD180, KBTBD8, GMIP, BLK, SCIMP, CD37, LAPTM5, TNFRSF17, RASAL3, TLR10, CD19,
KLHL6, ELL3, TIGIT, BFSP2, BORCS8-MEF2B, PAX5, PLEK, DNAJC5B, RAC2, FCRL2, IRF8, NLRC3, GPR18, NCF4, IL12RB1, IL21R, CD53, AICDA, LY9, HLA-DOB, SNX20, AKNA, CCL17, DOCK2, SPMIP7
